# postreplication repair (GO:0006301)

Organism: Saccharomyces cerevisiae
Source: YeastEnrichr library GO Biological Process 2018
Set type: genes annotated to a Gene Ontology biological process

Genes (18):
UBC13, NSE1, DOT1, PAN2, RAD6, MSH2, RPO21, POL30, RAD52, MMS2, POL32, RAD5, SGS1, POL31, PAN3, RAD18, HTB1, WSS1
